Gene set: Heart - Left Ventricle Male 60-69
Species: Homo sapiens
Database: Enrichr library GTEx Tissues V8 2023
Set type: genes expressed above or below average in a tissue or tissue sample
Resource: https://gtexportal.org/home/

Up-regulated or higher (100):
- NDUFS6 (NADH:ubiquinone oxidoreductase subunit S6)
- UQCRQ (ubiquinol-cytochrome c reductase complex III subunit VII)
- SLC8A1 (solute carrier family 8 member A1)
- MDH1 (malate dehydrogenase 1)
- DAND5 (DAN domain BMP antagonist family member 5)
- PLN (phospholamban)
- CDH2 (cadherin 2)
- COX5A (cytochrome c oxidase subunit 5A)
- MAPKAPK3 (MAPK activated protein kinase 3)
- UQCRB (ubiquinol-cytochrome c reductase binding protein)
- HRC (histidine rich calcium binding protein)
- POPDC2 (popeye domain cAMP effector 2)
- MT1HL1 (metallothionein 1H like 1)
- UQCRC1 (ubiquinol-cytochrome c reductase core protein 1)
- EIF1AY (eukaryotic translation initiation factor 1A Y-linked)
- MPC1 (mitochondrial pyruvate carrier 1)
- C14orf180 (chromosome 14 open reading frame 180)
- NDUFB1 (NADH:ubiquinone oxidoreductase subunit B1)
- SLC25A30 (solute carrier family 25 member 30)
- RBM20 (RNA binding motif protein 20)
- SMCO1 (single-pass membrane protein with coiled-coil domains 1)
- HHATL (hedgehog acyltransferase like)
- NDUFB3 (NADH:ubiquinone oxidoreductase subunit B3)
- HSPB3 (heat shock protein family B (small) member 3)
- SLC25A4 (solute carrier family 25 member 4)
- RNF207 (ring finger protein 207)
- NDUFAB1 (NADH:ubiquinone oxidoreductase subunit AB1)
- TIMM8B (translocase of inner mitochondrial membrane 8 homolog B)
- NKX2-5 (NK2 homeobox 5)
- MYH7B (myosin heavy chain 7B)
- NMRK2 (nicotinamide riboside kinase 2)
- DECR1 (2,4-dienoyl-CoA reductase 1)
- FITM2 (fat storage inducing transmembrane protein 2)
- CRYAB (crystallin alpha B)
- CSDC2 (cold shock domain containing C2)
- TPM1 (tropomyosin 1)
- GJA3 (gap junction protein alpha 3)
- LDB3 (LIM domain binding 3)
- NEBL (nebulette)
- CKMT2 (creatine kinase, mitochondrial 2)
- CASQ2 (calsequestrin 2)
- MYOZ2 (myozenin 2)
- SLC41A1 (solute carrier family 41 member 1)
- FHL2 (four and a half LIM domains 2)
- COX7B (cytochrome c oxidase subunit 7B)
- TCF15 (transcription factor 15)
- MYL3 (myosin light chain 3)
- PPM1K (protein phosphatase, Mg2+/Mn2+ dependent 1K)
- MYH7 (myosin heavy chain 7)
- PKP2 (plakophilin 2)
- NDUFA1 (NADH:ubiquinone oxidoreductase subunit A1)
- S100A1 (S100 calcium binding protein A1)
- SDHA (succinate dehydrogenase complex flavoprotein subunit A)
- LSMEM2 (leucine rich single-pass membrane protein 2)
- SCN5A (sodium voltage-gated channel alpha subunit 5)
- MYBPC3 (myosin binding protein C3)
- MTUS2 (microtubule associated scaffold protein 2)
- HSPB7 (heat shock protein family B (small) member 7)
- SGCG (sarcoglycan gamma)
- COX5B (cytochrome c oxidase subunit 5B)
- ASB18 (ankyrin repeat and SOCS box containing 18)
- COQ10A (coenzyme Q10A)
- MYL2 (myosin light chain 2)
- ITGB1BP2 (integrin subunit beta 1 binding protein 2)
- SLC4A3 (solute carrier family 4 member 3)
- ASIP (agouti signaling protein)
- TNNT2 (troponin T2, cardiac type)
- MLYCD (malonyl-CoA decarboxylase)
- TNNI3 (troponin I3, cardiac type)
- NDUFA8 (NADH:ubiquinone oxidoreductase subunit A8)
- TENM2 (teneurin transmembrane protein 2)
- CHCHD10 (coiled-coil-helix-coiled-coil-helix domain containing 10)
- SMYD2 (SET and MYND domain containing 2)
- KLHL31 (kelch like family member 31)
- COX7A1 (cytochrome c oxidase subunit 7A1)
- ACTC1 (actin alpha cardiac muscle 1)
- BSG (basigin (Ok blood group))
- COX6A2 (cytochrome c oxidase subunit 6A2)
- CCDC141 (coiled-coil domain containing 141)
- MYZAP (myocardial zonula adherens protein)
- FGF18 (fibroblast growth factor 18)
- MSRB2 (methionine sulfoxide reductase B2)
- TECRL (trans-2,3-enoyl-CoA reductase like)
- MYLK3 (myosin light chain kinase 3)
- RYR2 (ryanodine receptor 2)
- BCO2 (beta-carotene oxygenase 2)
- RD3L (RD3 like)
- LRRC10 (leucine rich repeat containing 10)
- EIF1B (eukaryotic translation initiation factor 1B)
- TNNI3K (TNNI3 interacting kinase)
- SMPX (small muscle protein X-linked)
- FABP3 (fatty acid binding protein 3)
- FHOD3 (formin homology 2 domain containing 3)
- PXDNL (peroxidasin like)
- CPT1B (carnitine palmitoyltransferase 1B)
- MYOM2 (myomesin 2)
- PDE1C (phosphodiesterase 1C)
- PDHA1 (pyruvate dehydrogenase E1 subunit alpha 1)
- CSRP3 (cysteine and glycine rich protein 3)
- TLL2 (tolloid like 2)
